# centrosome cycle

Organism: Mus musculus
Source: miEAA, miRPathDB GO Biological process mature

microRNAs (3):
mmu-miR-1a-3p, mmu-miR-206-3p, mmu-miR-222-3p
